# MP_ABNORMAL_PYLORIC_SPHINCTER_MORPHOLOGY

Organism: Mus musculus
Source: MSigDB 2026.2.Mm, Mammalian Phenotype Ontology

any structural anomaly of the thick circular layer of gastric musculature encircling the gastroduodenal junction at the gastric outlet of the stomach

Members (5):
Nos1, Gata3, Prkg1, Npr2, Pdx1

Exact source: MP:0009861
